# presynaptic endocytic zone

Organism: Homo sapiens
Source: Gene Ontology annotations
Aspect: cellular component
Evidence codes: IEA electronic annotation

A specialized region of the plasma membrane and underlying cytoplasm which surround the the active zone, into which synaptic vesicle membranes are recycled following exocytosis. It is especially enriched in endocytic proteins following intense activity.

Genes annotated directly (3):
- MYO6 (myosin VI): is active in, IEA
- ITSN1 (intersectin 1): is active in, IEA
- PACSIN1 (protein kinase C and casein kinase substrate in neurons 1): is active in, IEA

Further genes annotated to more specific terms (8):
CLTB, CLTA, PICALM, SNAP91, AP2B1, CLTC, AP2M1, DNAJC6

Identifier: GO:0098833
Parent terms: is a cellular anatomical structure; part of presynapse
Child terms with annotated genes: presynaptic endocytic zone membrane (8)
